# pteridine-containing compound metabolic process

Organism: Macaca mulatta
Source: Gene Ontology annotations
Aspect: biological process
Evidence codes: IEA electronic annotation

The chemical reactions and pathways involving any compound containing pteridine (pyrazino(2,3-dipyrimidine)), e.g. pteroic acid, xanthopterin and folic acid.

Genes annotated directly (3):
- GCH1 (GTP cyclohydrolase 1): involved in, IEA
- MTR (5-methyltetrahydrofolate-homocysteine methyltransferase): involved in, IEA
- QDPR (quinoid dihydropteridine reductase): involved in, IEA

Further genes annotated to more specific terms (23):
DHFR, SPR, MTHFR, MTHFD2L, SHMT1, PTS, DHFR2, MTHFD1L, FPGS, MTHFD2, PCBD2, ALDH1L2, ALDH1L1, GGH, MTHFD1, TYMS, SLC46A1, MTHFS, MTRR, SHMT2, FOLR1, PCBD1, F6SNN4

Identifier: GO:0042558
Synonyms: pteridine and derivative metabolic process; pteridine and derivative metabolism; pteridine-containing compound metabolism
Parent terms: is a metabolic process
Child terms with annotated genes: folic acid-containing compound metabolic process (21); pteridine-containing compound biosynthetic process (22); pteridine-containing compound catabolic process (3); tetrahydrobiopterin metabolic process (6)
